Organism: Homo sapiens
Source: DSigDB
Evidence: PubChem bioassay activity

Targets (7):
- NR3C1 (nuclear receptor subfamily 3 group C member 1)
- CYP19A1 (cytochrome P450 family 19 subfamily A member 1): Potency 61.1306 uM
- TDP1 (tyrosyl-DNA phosphodiesterase 1): Potency 20.5962 uM
- PPARG (peroxisome proliferator activated receptor gamma)
- NFE2L2 (NFE2 like bZIP transcription factor 2): Ratio Potency (uM) 4.18726 uM; Potency 4.1873 uM; Potency 4.8558 uM; Ratio Potency (uM) 5.8829 uM
- ESR1 (estrogen receptor 1): Potency 0.1585 uM
- AR (androgen receptor): Ratio Potency (uM) 26.1488 uM; Potency 26.6554 uM; Ratio Potency (uM) 28.613 uM; Potency 38.8952 uM

Compound: alachlor
